has-miR-16
Homo sapiens, miRecords validated targets

Validated targets (3):
- WNT3A (Wnt family member 3A): PMID 18931683
- CCND1 (cyclin D1): PMID 18931683
- BCL2 (BCL2 apoptosis regulator): PMID 18931683
